# PD137339

Organism: Homo sapiens
Source: Probes & Drugs

Targets (4):
- FGFR4 (fibroblast growth factor receptor 4): covalent; biochemical pActivity 7.32
- FGFR1 (fibroblast growth factor receptor 1): covalent; biochemical pActivity 8.93
- FGFR3 (fibroblast growth factor receptor 3): covalent; biochemical pActivity 8.15
- FGFR2 (fibroblast growth factor receptor 2): covalent; biochemical pActivity 8.8
